Organism: Mus musculus
Source: MSigDB 2026.2.Mm, Mammalian Phenotype Ontology

Members (7):
1600014C10Rik Cp Gfap Hfe Ireb2 Slc30a10 Slc40a1

Gene set: MP_ABNORMAL_BRAIN_IRON_LEVEL
any anomaly in the amount of iron present in the brain tissue
Exact source: MP:0008811
